GDP-L-fucose metabolic process
Rattus norvegicus, Gene Ontology annotations

The chemical reactions and pathways involving GDP-L-fucose, a substance composed of L-fucose in glycosidic linkage with guanosine diphosphate.

Identifier: GO:0046368
Synonyms: GDP-L-fucose metabolism
Parent terms: is a nucleotide-sugar metabolic process
Child terms with annotated genes: GDP-L-fucose biosynthetic process (6)
Aspect: biological process
Evidence codes: ISO sequence orthology; ISS sequence or structural similarity

Genes annotated directly (1):
- Fut8 (fucosyltransferase 8): involved in, ISS; ISO

Further genes annotated to more specific terms (6):
- Fcsk (fucose kinase)
- Fpgt (fucose-1-phosphate guanylyltransferase)
- Fuom (fucose mutarotase)
- Gfus (GDP-L-fucose synthase)
- Gmds (GDP-mannose 4, 6-dehydratase)
- Slc35c1 (solute carrier family 35 member C1)
